Limnospira platensis: curated Gene Ontology annotations
Source: UniProt-GOA
Evidence codes: EXP inferred from experiment

plasma membrane (cellular component, GO:0005886)
- desD (sn-1 linoleoyl-lipid 6-desaturase): located in, EXP PMID:16233567

plasma membrane-derived thylakoid membrane (cellular component, GO:0031676)
- desD: located in, EXP PMID:16233567
- desA (sn-1 oleoyl-lipid 12-desaturase): located in, EXP PMID:16233567
